microRNA set: RP11-727F15.9
Species: Homo sapiens
Database: miEAA, NPInter mature

microRNAs (1):
hsa-miR-106a-3p
